# MTURN

Organism: Homo sapiens
Source: miEAA, miRTarBase mature

microRNAs (11):
- hsa-let-7f-2-3p
- hsa-miR-939-3p
- hsa-miR-6729-5p
- hsa-miR-4649-5p
- hsa-miR-4486
- hsa-miR-2054
- hsa-miR-1277-5p
- hsa-miR-7851-3p
- hsa-miR-1185-2-3p
- hsa-miR-490-3p
- hsa-miR-1185-1-3p
